Cell type: Thymic epithelial cells, Thymus
Species: Homo sapiens
Database: ScType database
Tissue: Thymus

Expressed markers (15):
RP11-153K16.1 NPFFR2 C12orf56 RP11-112J1.2 KCNJ5 C11orf16 RP6-24A23.6 RP11-114G22.1 LINC01644 RP11-81F13.2 RP1-223B1.1 PTPRT SLC46A2 RP11-81F13.1 CACNA1I
